GO term: serpin family protein binding
Species: Mus musculus
Database: Gene Ontology annotations
Description: Binding to a member of the serpin protein family (serine protease inhibitors or classified inhibitor family I4). Serpins are a broadly distributed family of protease inhibitors that use a conformational change to inhibit target enzymes. They are central in controlling many important proteolytic cascades. The majority of serpins inhibit serine proteases, but serpins that inhibit caspases and papain-like cysteine proteases have also been identified. Rarely, serpins perform a non-inhibitory function; for example, several human serpins function as hormone transporters and certain serpins function as molecular chaperones or tumor suppressors.
Identifier: GO:0097655
Parent terms: is a protein binding
Aspect: molecular function
Evidence codes: ISO sequence orthology

Genes annotated directly: enables, ISO (6):
- Cts3 (cathepsin 3)
- Cts8 (cathepsin 8)
- BC051665 (cDNA sequence BC051665)
- Ctsj (cathepsin J)
- Ctsm (cathepsin M)
- Ctsl (cathepsin L)
